Organism: Drosophila melanogaster
Source: Alliance of Genome Resources curated wild-type expression

Genes expressed here (7):
- bbg (big bang): (wandering third instar larval stage, in situ reporter) PMID:16423565
- ct (cut): (third instar larval stage, immunohistochemistry) PMID:20727877
- disco (disconnected): (third instar larval stage, in situ reporter) PMID:19756755
- Dll (Distal-less): (third instar larval stage, immunohistochemistry) PMID:18495104; (third instar larval stage, immunohistochemistry) PMID:19756755; 1 more
- ds (dachsous): (third instar larval stage, RNA in situ) PMID:7601355
- hth (homothorax): (third instar larval stage, immunohistochemistry) PMID:20727877; (third instar larval stage, immunohistochemistry) PMID:18495104
- rn (rotund): (third instar larval stage, in situ reporter)

Structure: presumptive second segment of antenna
Region of the antennal disc that will develop into the second segment of antenna.
Identifier: FBbt:00110813
Parent terms: is a anlage; part of antennal disc
